# Elongated Manchette MP:0031386

Organism: Mus musculus
Source: Enrichr library MGI Mammalian Phenotype Level 4 2024
Set type: genes associated with a phenotype
Resource: http://www.informatics.jax.org/

Genes (9):
- Cep78 (centrosomal protein 78)
- Cfap119 (cilia and flagella associated protein 119)
- Cfap65 (cilia and flagella associated protein 65)
- Dcaf17 (DDB1 and CUL4 associated factor 17)
- Dpy19l2 (dpy-19 like 2)
- Katnb1 (katanin p80 (WD40-containing) subunit B 1)
- Lrrc46 (leucine rich repeat containing 46)
- Spag17 (sperm associated antigen 17)
- Spast (spastin)
